# Microbiota

Organism: Homo sapiens
Source: Enrichr library PhenGenI Association 2021
Set type: genes mapped to variants associated with a trait
Resource: https://www.ncbi.nlm.nih.gov/gap/phegeni

Genes (65):
ABCA13 ACTG1P13 ARMH4 CD180 CNTN6 COL22A1 DDX18P2 DIRC3 ETV5 FBLIM1 FLJ21408 FLNB GAPDHP56 HNF4A HNRNPA1L3 HNRNPKP4 ISCA1P6 KCND3 KRTAP7-1 KRTAP8-1 LINC00707 LINC01192 LINC02911 LOC101926982 MIR100
MIX23P1 MTHFD2P1 NAPG NDUFA9 NRDE2 NSMCE1 OXSR1 PIP5K1B PPM1A PSMA6P4 RBM8B RNA5SP43 RNU6-26P RNU7-82P RPL21P55 RPL22P7 RPL23AP38 RPL7AP28 RPL7AP61 RPS12P10 RPS15P8 RPS29P6 RPS3AP6 SBF1P1 SFMBT2
SHROOM3 SIPA1L3 SLC19A3 SLC19A4P SLC2A9 SLC9A2 SLC9A4 SPRY4 TMCO5A TMEM252 TMEM68 TNP1 TRA2B TRK-TTT2-1 TSPAN9
